adenosylmethionine decarboxylase activity
Rattus norvegicus, Gene Ontology annotations

Catalysis of the reaction: S-adenosyl-L-methionine + H+ = S-adenosylmethioninamine + CO2.

Identifier: GO:0004014
Synonyms: adenosyl methionine decarboxylase activity
Parent terms: is a carboxy-lyase activity
Aspect: molecular function
Evidence codes: IBA biological aspect of ancestor; IDA direct assay; IEA electronic annotation; ISO sequence orthology

Genes annotated directly (1):
- Amd1 (adenosylmethionine decarboxylase 1): enables, IDA PMID:10430362; IDA PMID:1415709; IDA PMID:21048303; IEA; 2 more
